# signal transduction (GO:0007165)

Organism: Danio rerio
Source: FishEnrichr library GO Biological Process GeneRIF Predicted zscore
Set type: genes predicted for the term from their co-expression with genes already linked to it

Genes (111):
akap12b alcamb apela aplnrb arf1 arf5 asb11 bmp2b bmp7a brd2a ccnd1 cdkn1ca cdx4 cenpw cers2b cert1a chrd crabp2b csad ctcf cyp26a1 cyp2aa9 ddx27 ddx39ab dhfr
dhx16 dkc1 dpy30 dvl2 efnb2b eif4ebp3l elavl1a etv4 ezh2 fbl fgf8a foxh1 gar1 gata2a gpc4 greb1 gsc hdac1 her1 her5 her7 her8a hes3 hes6 hnf1ba
hspb1 id1 igf2bp1 irx7 kri1 lama1 lamb1a lft1 meox1 metap2b msgn1 mych myf5 nipblb nkx2.7 nog1 nolc1 nom1 nop10 nucleolin nxt2 olig4 otx2a pcna pes1
pip5k1aa polr1d pou5f3 psenen ptbp1a rap1aa ren ripply1 ruvbl2 sae1 selenoh sfrp1a slc16a1b slc26a6l1 slc43a1a slc4a2a slc5a12 smarca4a smo snai1a snu13b snw1 sox19a sox3 sp5l
ssrp1a stm szl tbx16 tdgf1 tp53 utp25 vox wnt3a wnt5b yap1
